GO term: positive regulation of epidermal cell differentiation
Species: Gallus gallus
Database: Gene Ontology annotations
Description: Any process that activates or increases the frequency, rate or extent of epidermal cell differentiation.
Identifier: GO:0045606
Synonyms: up regulation of epidermal cell differentiation; up-regulation of epidermal cell differentiation; upregulation of epidermal cell differentiation
Parent terms: is a positive regulation of epithelial cell differentiation; is a regulation of epidermal cell differentiation; is a positive regulation of epidermis development
Regulates: positively regulates epidermal cell differentiation
Child terms with annotated genes: positive regulation of keratinocyte differentiation (12)
Aspect: biological process
Evidence codes: IEA electronic annotation; ISS sequence or structural similarity

Genes annotated directly (4):
- BMP4 (bone morphogenetic protein 4): involved in, IEA; ISS
- KDF1 (keratinocyte differentiation factor 1): involved in, IEA
- SFN (stratifin): involved in, IEA
- SFRP4 (secreted frizzled related protein 4): involved in, IEA

Further genes annotated to more specific terms (11):
COPS3, DSP, ETV4, MACROH2A2, MED1, NCOA3, NME2, NUMA1, PKP1, PRKCH, VDR
